Organism: Danio rerio
Source: Alliance of Genome Resources disease annotations
Evidence codes: IEA electronic annotation

Associated genes (1):
- tat (tyrosine aminotransferase): implicated via orthology, IEA based on TAT (Hsa)

Disease: tyrosinemia type II
A tyrosinemia that has material basis in deficiency of hepatic tyrosine aminotransferase located in the liver and is characterized by keratitis, painful palmoplantar hyperkeratosis, mental retardation, and elevated serum tyrosine levels.
Identifier: DOID:0050725
Synonyms: hereditary tyrosinemia type II; oculocutaneous tyrosinemia; Richner-Hanhart syndrome; Richner-Hanhart syndromes; Richner-Hanhart syndrome, tyrosinosis, oculocutaneous type; type 2 tyrosinemia
Parent terms: is a skin disease; is a liver disease; is a tyrosinemia
